Organism: Homo sapiens
Source: Harmonizome dataset TargetScan Predicted Conserved microRNA Targets
Set type: microRNA
Association: target gene-microRNA associations predicted using conserved miRNA seed sequences
Measurement: association by computational motif search

Genes (139):
- RGMB (repulsive guidance molecule BMP co-receptor b)
- HIRIP3 (HIRA interacting protein 3)
- ROM1 (retinal outer segment membrane protein 1)
- MAP2K4 (mitogen-activated protein kinase kinase 4)
- CDC73 (cell division cycle 73)
- CYB5D1 (cytochrome b5 domain containing 1)
- SKIDA1 (SKI/DACH domain containing 1)
- KCNB1 (potassium voltage-gated channel subfamily B member 1)
- KRT80 (keratin 80)
- REPS2 (RALBP1 associated Eps domain containing 2)
- SH3KBP1 (SH3 domain containing kinase binding protein 1)
- CDK6 (cyclin dependent kinase 6)
- RNF121 (ring finger protein 121)
- PHLPP2 (PH domain and leucine rich repeat protein phosphatase 2)
- ARL5B (ARF like GTPase 5B)
- HAPLN1 (hyaluronan and proteoglycan link protein 1)
- FCHSD2 (FCH and double SH3 domains 2)
- ALG6 (ALG6 alpha-1,3-glucosyltransferase)
- RXRB (retinoid X receptor beta)
- SOX21 (SRY-box transcription factor 21)
- CNOT2 (CCR4-NOT transcription complex subunit 2)
- VPS25 (vacuolar protein sorting 25 homolog)
- FRMPD4 (FERM and PDZ domain containing 4)
- CCDC148 (coiled-coil domain containing 148)
- ANO6 (anoctamin 6)
- TP53INP2 (tumor protein p53 inducible nuclear protein 2)
- WDR89 (WD repeat domain 89)
- BAZ2A (bromodomain adjacent to zinc finger domain 2A)
- DNALI1 (dynein axonemal light intermediate chain 1)
- RANBP9 (RAN binding protein 9)
- CBX5 (chromobox 5)
- SZRD1 (SUZ RNA binding domain containing 1)
- PTPRK (protein tyrosine phosphatase receptor type K)
- CNKSR2 (connector enhancer of kinase suppressor of Ras 2)
- USP9X (ubiquitin specific peptidase 9 X-linked)
- BIVM (basic, immunoglobulin-like variable motif containing)
- FAM78A (family with sequence similarity 78 member A)
- CA7 (carbonic anhydrase 7)
- MTDH (metadherin)
- WTAP (WT1 associated protein)
- KANSL1 (KAT8 regulatory NSL complex subunit 1)
- RBM12 (RNA binding motif protein 12)
- BCKDK (branched chain keto acid dehydrogenase kinase)
- EFCAB14 (EF-hand calcium binding domain 14)
- UBTD2 (ubiquitin domain containing 2)
- RAB6B (RAB6B, member RAS oncogene family)
- TENM4 (teneurin transmembrane protein 4)
- YBX2 (Y-box binding protein 2)
- JKAMP (JNK1/MAPK8 associated membrane protein)
- SYNGR1 (synaptogyrin 1)
- SYNPO2 (synaptopodin 2)
- ODR4 (odr-4 GPCR localization factor homolog)
- KDM1B (lysine demethylase 1B)
- CREG2 (cellular repressor of E1A stimulated genes 2)
- IFIT2 (interferon induced protein with tetratricopeptide repeats 2)
- LASP1 (LIM and SH3 protein 1)
- ATXN10 (ataxin 10)
- ADCYAP1R1 (ADCYAP receptor type I)
- MPDU1 (mannose-P-dolichol utilization defect 1)
- MGAT4A (alpha-1,3-mannosyl-glycoprotein 4-beta-N-acetylglucosaminyltransferase A)
- ERP44 (endoplasmic reticulum protein 44)
- UBN2 (ubinuclein 2)
- DBX2 (developing brain homeobox 2)
- TRIM9 (tripartite motif containing 9)
- ITGA4 (integrin subunit alpha 4)
- PPAT (phosphoribosyl pyrophosphate amidotransferase)
- TP63 (tumor protein p63)
- CALHM5 (calcium homeostasis modulator family member 5)
- ZSWIM5 (zinc finger SWIM-type containing 5)
- VPS54 (VPS54 subunit of GARP complex)
- ACVR2B (activin A receptor type 2B)
- USP42 (ubiquitin specific peptidase 42)
- CNTFR (ciliary neurotrophic factor receptor)
- NATD1 (N-acetyltransferase domain containing 1)
- TMEM64 (transmembrane protein 64)
- RAB1A (RAB1A, member RAS oncogene family)
- GLRX5 (glutaredoxin 5)
- HCFC1 (host cell factor C1)
- MTR (5-methyltetrahydrofolate-homocysteine methyltransferase)
- RBM20 (RNA binding motif protein 20)
- SMARCD1 (SWI/SNF related BAF chromatin remodeling complex subunit D1)
- FZD4 (frizzled class receptor 4)
- MAP3K1 (mitogen-activated protein kinase kinase kinase 1)
- ATP9A (ATPase phospholipid transporting 9A)
- NOL6 (nucleolar protein 6)
- TYSND1 (trypsin like peroxisomal matrix peptidase 1)
- PHOX2B (paired like homeobox 2B)
- KCNAB2 (potassium voltage-gated channel subfamily A regulatory beta subunit 2)
- RER1 (retention in endoplasmic reticulum sorting receptor 1)
- KCNJ18 (potassium inwardly rectifying channel subfamily J member 18)
- LSAMP (limbic system associated membrane protein)
- SPTBN1 (spectrin beta, non-erythrocytic 1)
- KCNJ12 (potassium inwardly rectifying channel subfamily J member 12)
- PHF24 (PHD finger protein 24)
- GNAT1 (G protein subunit alpha transducin 1)
- NKRF (NFKB repressing factor)
- SCN3B (sodium voltage-gated channel beta subunit 3)
- NCMAP (non-compact myelin associated protein)
- ST3GAL2 (ST3 beta-galactoside alpha-2,3-sialyltransferase 2)
- PPARGC1B (PPARG coactivator 1 beta)
- COPS7B (COP9 signalosome subunit 7B)
- ISL2 (ISL LIM homeobox 2)
- CDC42SE1 (CDC42 small effector 1)
- GNB4 (G protein subunit beta 4)
- ZDHHC5 (zDHHC palmitoyltransferase 5)
- CTNS (cystinosin, lysosomal cystine transporter)
- KLHL31 (kelch like family member 31)
- TLK2 (tousled like kinase 2)
- SCUBE2 (signal peptide, CUB domain and EGF like domain containing 2)
- SMG5 (SMG5 nonsense mediated mRNA decay factor)
- APH1A (aph-1A gamma-secretase subunit)
- SLC27A4 (solute carrier family 27 member 4)
- ZNF652 (zinc finger protein 652)
- THRB (thyroid hormone receptor beta)
- ZBTB34 (zinc finger and BTB domain containing 34)
- MCUR1 (mitochondrial calcium uniporter regulator 1)
- DSEL (dermatan sulfate epimerase like)
- PLXDC1 (plexin domain containing 1)
- EFNB2 (ephrin B2)
- USF3 (upstream transcription factor family member 3)
- PAX8 (paired box 8)
- EPHA10 (EPH receptor A10)
- TNRC6C (trinucleotide repeat containing adaptor 6C)
- NGFR (nerve growth factor receptor)
- RIMKLA (ribosomal modification protein rimK like family member A)
- NSUN4 (NOP2/Sun RNA methyltransferase 4)
- ZMIZ1 (zinc finger MIZ-type containing 1)
- MEF2D (myocyte enhancer factor 2D)
- BTBD9 (BTB domain containing 9)
- STXBP4 (syntaxin binding protein 4)
- LPP (LIM domain containing preferred translocation partner in lipoma)
- KPNA1 (karyopherin subunit alpha 1)
- GPRIN3 (GPRIN family member 3)
- MTMR3 (myotubularin related protein 3)
- ZKSCAN8 (zinc finger with KRAB and SCAN domains 8)
- CALN1 (calneuron 1)
- SRRM4 (serine/arginine repetitive matrix 4)
- FCHSD1 (FCH and double SH3 domains 1)
- TNNI1 (troponin I1, slow skeletal type)

Gene set: hsa-miR-627
microRNA 627. microRNAs (miRNAs) are short (20-24 nt) non-coding RNAs that are involved in post-transcriptional regulation of gene expression in multicellular organisms by affecting both the stability and translation of mRNAs. miRNAs are transcribed by RNA polymerase II as part of capped and polyadenylated primary transcripts (pri-miRNAs) that can be either protein-coding or non-coding. The primary transcript is cleaved by the Drosha ribonuclease III enzyme to produce an approximately 70-nt stem-loop precursor miRNA (pre-miRNA), which is further cleaved by the cytoplasmic Dicer ribonuclease to generate the mature miRNA and antisense miRNA star (miRNA*) products. The mature miRNA is incorporated into a RNA-induced silencing complex (RISC), which recognizes target mRNAs through imperfect base pairing with the miRNA and most commonly results in translational inhibition or destabilization of the target mRNA. The RefSeq represents the predicted microRNA stem-loop. [provided by RefSeq, Sep 2009] (NCBI Entrez Gene Database, 693212)
Link: http://www.targetscan.org/cgi-bin/targetscan/vert_70/targetscan.cgi?mirg=hsa-miR-627
